GO term: CTP salvage
Species: Xenopus tropicalis
Database: Gene Ontology annotations
Description: Any process which produces cytidine 5'-triphosphate (CTP) from derivatives of it, without de novo synthesis.
Identifier: GO:0044211
Synonyms: CTP biosynthetic process via salvage pathway; cytidine 5'-triphosphate salvage
Parent terms: is a CTP biosynthetic process; is a pyrimidine ribonucleotide salvage
Aspect: biological process
Evidence codes: IEA electronic annotation; ISS sequence or structural similarity

Genes annotated directly (4):
- LOC116407971: acts upstream of or within, IEA
- uckl1 (uridine-cytidine kinase 1-like 1): acts upstream of or within, IEA
- uck1 (uridine-cytidine kinase 1): acts upstream of or within, IEA
- uck2 (uridine-cytidine kinase 2): acts upstream of or within, ISS; IEA
